Organism: Caenorhabditis elegans
Source: WormBase anatomy annotations

Genes expressed here (7):
- pig-1 (Maternal embryonic leucine zipper kinase): uncertain, WBPaper00027680
- mab-5 (Homeobox protein mab-5): WBPaper00001798
- cki-1 (Cyclin-dependent kinase inhibitor 1): WBPaper00003201
- nlp-26 (Neuropeptide-Like Protein): WBPaper00059670
- ref-2 (Zinc finger transcription factor ref-2): WBPaper00005355
- mig-5 (Segment polarity protein dishevelled homolog mig-5): WBPaper00028396
- ceh-6 (Homeobox protein ceh-6): WBPaper00004617

Structure: P11.a
descendent cell of P11, anterior
Identifier: WBbt:0006887
Parent terms: is a post-embryonic cell
